# Exc L5 FEZF2 PKD2L1 - Brain

Organism: Homo sapiens
Source: Enrichr library HuBMAP ASCTplusB augmented 2022
Set type: marker genes of a cell type
Resource: https://hubmapconsortium.github.io/ccf-asct-reporter/

Genes (102):
- VTI1A (vesicle transport through interaction with t-SNAREs 1A)
- CEP43 (centrosomal protein 43)
- AFG2A (AAA ATPase AFG2A)
- NEXN (nexilin F-actin binding protein)
- PAPPA (pappalysin 1)
- SMC6 (structural maintenance of chromosomes 6)
- CCDC90B (coiled-coil domain containing 90B)
- LCLAT1 (lysocardiolipin acyltransferase 1)
- GDAP2 (ganglioside induced differentiation associated protein 2)
- ZRANB3 (zinc finger RANBP2-type containing 3)
- RP11-288H12.3
- INO80C (INO80 complex subunit C)
- VGLL3 (vestigial like family member 3)
- NBEAL1 (neurobeachin like 1)
- SCAF11 (SR-related CTD associated factor 11)
- WTIP (WT1 interacting protein)
- FAM111B (FAM111 trypsin like peptidase B)
- GK5 (glycerol kinase 5)
- CCDC80 (coiled-coil domain containing 80)
- P3H1 (prolyl 3-hydroxylase 1)
- CCDC81 (coiled-coil domain containing 81)
- ERCC6 (ERCC excision repair 6, chromatin remodeling factor)
- TRPM7 (transient receptor potential cation channel subfamily M member 7)
- CYP20A1 (cytochrome P450 family 20 subfamily A member 1)
- MFAP5 (microfibril associated protein 5)
- MRE11 (MRE11 double strand break repair nuclease)
- ALPK2 (alpha kinase 2)
- TOR1AIP2 (torsin 1A interacting protein 2)
- ABRAXAS1 (abraxas 1, BRCA1 A complex subunit)
- INTS6 (integrator complex subunit 6)
- STK3 (serine/threonine kinase 3)
- CCDC150 (coiled-coil domain containing 150)
- HERC4 (HECT and RLD domain containing E3 ubiquitin protein ligase 4)
- STXBP4 (syntaxin binding protein 4)
- PRSS23 (serine protease 23)
- DNAJC10 (DnaJ heat shock protein family (Hsp40) member C10)
- RP11-286N22.8
- HOOK3 (hook microtubule tethering protein 3)
- SFXN2 (sideroflexin 2)
- ITGA11 (integrin subunit alpha 11)
- KDM5A (lysine demethylase 5A)
- AGO3 (argonaute RISC catalytic component 3)
- ARHGAP11B (Rho GTPase activating protein 11B)
- FBN1 (fibrillin 1)
- SBF2 (SET binding factor 2)
- BST1 (bone marrow stromal cell antigen 1)
- ZKSCAN3 (zinc finger with KRAB and SCAN domains 3)
- ZNF70 (zinc finger protein 70)
- RP11-849H4.2
- PUS7L (pseudouridine synthase 7 like)
- ZNF674 (zinc finger protein 674)
- PEAK1 (pseudopodium enriched atypical kinase 1)
- NPSR1_AS1
- ALG11 (ALG11 alpha-1,2-mannosyltransferase)
- SLC35E3 (solute carrier family 35 member E3)
- CC2D2A (coiled-coil and C2 domain containing 2A)
- TNFAIP8 (TNF alpha induced protein 8)
- CLN5 (CLN5 lysosomal BMP synthase)
- PMM2 (phosphomannomutase 2)
- C6orf132 (chromosome 6 open reading frame 132)
- ARHGAP28 (Rho GTPase activating protein 28)
- GPR157 (G protein-coupled receptor 157)
- SLC60A2 (solute carrier family 60 member 2)
- SUMF1 (sulfatase modifying factor 1)
- TLCD2 (TLC domain containing 2)
- SLFN12 (schlafen family member 12)
- DLEU1 (deleted in lymphocytic leukemia 1)
- EFHC1 (EF-hand domain containing 1)
- BTBD7 (BTB domain containing 7)
- SPTLC3 (serine palmitoyltransferase long chain base subunit 3)
- C9orf85 (chromosome 9 open reading frame 85)
- FRRS1 (ferric chelate reductase 1)
- MMS22L (MMS22 like, DNA repair protein)
- SCUBE3 (signal peptide, CUB domain and EGF like domain containing 3)
- XPNPEP3 (X-prolyl aminopeptidase 3)
- PHLDB2 (pleckstrin homology like domain family B member 2)
- CYB5R4 (cytochrome b5 reductase 4)
- PLEKHA8P1 (pleckstrin homology domain containing A8 pseudogene 1)
- LIMD1 (LIM domain containing 1)
- PRDM5 (PR/SET domain 5)
- SLC35A3 (solute carrier family 35 member A3)
- DOCK7 (dedicator of cytokinesis 7)
- UGGT2 (UDP-glucose glycoprotein glucosyltransferase 2)
- KIN (Kin17 DNA and RNA binding protein)
- CYB5R5 (cytochrome b5 reductase 5 (putative))
- ZNF321P (zinc finger protein 321, pseudogene)
- SMAD2 (SMAD family member 2)
- SLFN5 (schlafen family member 5)
- NPHP3 (nephrocystin 3)
- RNF217 (ring finger protein 217)
- LPP (LIM domain containing preferred translocation partner in lipoma)
- HELB (DNA helicase B)
- TMOD3 (tropomodulin 3)
- XRCC2 (X-ray repair cross complementing 2)
- AP1S3 (adaptor related protein complex 1 subunit sigma 3)
- TFPI (tissue factor pathway inhibitor)
- TVP23C (trans-golgi network vesicle protein 23 homolog C)
- FER (FER tyrosine kinase)
- RBM28 (RNA binding motif protein 28)
- TCEANC2 (transcription elongation factor A N-terminal and central domain containing 2)
- ZNF480 (zinc finger protein 480)
- PTPN14 (protein tyrosine phosphatase non-receptor type 14)
